Transcription factor: ZNF419 (zinc finger protein 419)
Species: Homo sapiens
Database: ChEA3 tissue library, heart
Content: genes co-expressed with the factor in samples of this tissue

Co-expressed genes (300):
IFT20, ARSK, POLN, KRT18P59, DYNC2LI1, TTPA, AP1S3, AP003068.18, ACER3, SCML4, KCNAB3, TDRD12, RAET1K, HSP90AA2P, CCL28, PSG6, CHIAP2, DISP1, LAX1, PCDHA9, SLC27A5, FAM9B, ANKRD36BP2, RP11-1016B18.1, RP13-130D24.1,
PDILT, PNPLA1, RPL21P135, CLLU1, SLC6A11, RP11-270M14.1, USP9YP3, TP53AIP1, SULT1C4, AK7, GFRAL, ETF1P2, AC083899.1, FRMPD2B, ARHGAP42P4, RP11-331G2.6, AGGF1P3, SLC9A4, GAPDHP20, CD70, RP11-98P2.1, SLC25A38P1, CKAP2P1, PPP1R26P2, PATE1,
KCNV2, RPSAP5, RNF212, SPATA21, RPSAP69, SHC1P2, RP11-820K3.3, RP11-160H12.3, PKMP5, AC009518.2, AC007551.2, OR14C36, DDX6P2, KRTAP5-5, RP11-294C11.8, RP11-15H7.2, SIGLEC21P, RP11-72M10.8, OR7D1P, RP11-28O3.1, OR11H6, OPN1MW, KRT76, UPP2, DUX4L19,
KB-1980E6.2, ZNF33CP, TNRC18P3, SPATA31C1, OTOG, KRT8P11, CPB2, RPS11P6, STAR, MPZL3, UBASH3A, GNG3, UGT1A10, AC008686.1, C4orf36, RAET1E, GSDMA, MAP3K15, RP11-52B19.10, RP11-402K9.1, RP11-334E6.2, CACNA1B, IKBKE, INPP5F, TSSK1A,
CASP8, CLCN2, RNASE10, SDR42E1, ACTG1P9, ZCWPW2, CNBD2, HMGB1P8, DEF6, CFAP74, EVPL, ABCC2, TEX101, CATSPERG, RIMKLBP2, FAM90A24, SWSAP1, SLC26A8, GALR1, FUT3, SGO2, MS4A4E, ANKMY1, KLF2P4, KLK10,
ELAPOR1, CFAP46, OTOA, CIROZ, FCGR3B, RGS8, MZB1, TULP2, GCM1, RP3-499B10.3, ACBD7, RP11-386I23.1, NIBAN3, SPC25, NEK2, IL1R2, MUC20P1, TGFA, PSTPIP1, MROH8, TRPV4, NFKBIB, LRTOMT, RPS6KA5, NTRK3,
MTBP, MDS2, SLC38A11, AMDHD1, SLC7A14, FAM161A, ARHGAP8, GALK2, PLEKHD1, SLC51A, KCNC2, TREM1, ABC7-42404400C24.1, P2RX3, CXCL16, SEC14L6, TAOK2, PRKD3, EEF1A1P4, B3GALT1, TSPAN19, TYW5, AP1G1, ST7L, SMCR8,
VRK2, GPN2, MAGIX, MMP8, GCNT3, CD101, KCNJ10, CAMK1G, ADH4, RP11-212P7.1, FBXO24, ZFR2, MPPED1, RP11-526A4.1, CCDC125, TMEM191C, C12orf76, SLC16A2, SGK3, NOS2P3, DCDC1, SLIRP, MRI1, ZNF253, ZNF585A,
MUC13, PRELID3A, EMC4, MAP1LC3C, ADARB1, PRDM7, TENM1, ZNF114, CEP41, MGMT, ZNF556, CTD-3105H18.18, CC2D1A, CTRL, DDX25, MANSC1, ATP10B, BMP8B, C16orf95, APOBEC3G, TNFRSF9, KRT15, INIP, RP11-345J4.3, CACNA1A,
ZNF765, MFSD2B, GSG1, TRIQK, SDCCAG8, CDH15, BRPF1, RP11-586D19.1, IL7R, SANBR, C1orf216, TWIST1, HDDC3, RAP1GAP, HLA-DQB1, C16orf89, NAV3, FRMPD1, HERPUD2, ZNF677, CINP, GMIP, PPP6C, STAP2, SLC35E3,
RP11-451G4.2, PLD6, COQ7, ANKRD36B, TAF8, LY75-CD302, RP11-484L7.2, CEP76, SLC36A4, CNTN1, THADA, SMOX, NEIL3, TSSC2, USP54, HK3, DLGAP1, ZNF724, SIGLEC14, PROSER3, MKRN1, DCAF16, EPHA5, SIPA1L3, DUSP19,
PSMD12, ATF6B, KIF18B, GIMAP2, TSPEAR, CD40, C21orf58, PSD4, ARHGEF39, TSR3, REXO1L1P, USP33, NAAA, ZNF687, ZNF566, TMEM68, LIMK1, ZNF439, USP19, RP11-347C12.3, FHDC1, TRPV1, ZFP64, TCFL5, ZNF83
